Gene set: Amino sugar and nucleotide sugar metabolism
Species: Mus musculus
Database: Enrichr library KEGG 2019 Mouse
Set type: genes taking part in a curated pathway
Resource: https://www.kegg.jp/

Genes (49):
Amdhd2 Chia1 Chit1 Cmah Cmas Cyb5r1 Cyb5r2 Cyb5r3 Cyb5r4 Cyb5rl Fcsk Fpgt Gale Galk1 Gfpt1 Gfpt2 Gfus Galt Gmds Gmppa Gmppb Gne Gnpda1 Gnpda2 Gnpnat1
Gpi1 Hexa Hexb Hk1 Hk2 Hk3 Hkdc1 Gck Mpi Nagk Nanp Nans Npl Pgm1 Pgm2 Pgm3 Pmm1 Pmm2 Renbp Uap1 Uap1l1 Ugdh Ugp2 Uxs1
